Organism: Homo sapiens
Source: Harmonizome dataset DISEASES Experimental Gene-Disease Association Evidence Scores
Set type: disease
Association: gene-disease associations by integrating evidence from experimental studies
Measurement: genetic association by data aggregation from genome-wide association and other genetic association studies

Genes (18):
- MACROD2 (mono-ADP ribosylhydrolase 2)
- TAF1C (TATA-box binding protein associated factor, RNA polymerase I subunit C)
- TAS2R1 (taste 2 receptor member 1)
- PARD3B (par-3 family cell polarity regulator beta)
- SGCD (sarcoglycan delta)
- RGMB (repulsive guidance molecule BMP co-receptor b)
- ADGRL2 (adhesion G protein-coupled receptor L2)
- JARID2 (jumonji and AT-rich interaction domain containing 2)
- PPP2R5C (protein phosphatase 2 regulatory subunit B'gamma)
- NTM (neurotrimin)
- FHIT (fragile histidine triad diadenosine triphosphatase)
- RASGRP4 (RAS guanyl releasing protein 4)
- PACRG (parkin coregulated)
- SLTM (SAFB like transcription modulator)
- CTNNA3 (catenin alpha 3)
- MAP7 (microtubule associated protein 7)
- GRIK1 (glutamate ionotropic receptor kainate type subunit 1)
- MARCKS (myristoylated alanine rich protein kinase C substrate)

Gene list: autism spectrum disorder
A pervasive developmental disorder that is a spectrum of psychological conditions. The disease has_symptom widespread abnormalities of social interactions and communication, has_symptom severely restricted interests and has_symptom highly repetitive behavior. (Human Disease Ontology, DOID_0060041)
